Phenotype: Arthritis
Organism: Homo sapiens
Source: Human Phenotype Ontology gene annotations
Inflammation of a joint.
Identifier: HP:0001369
Synonyms: Joint inflammation
Parent terms: is a Abnormal joint morphology
Child terms with annotated genes: Rheumatoid arthritis (25); Gout (22); Osteoarthritis (68); Septic arthritis (9); Arthralgia/arthritis (3); Sterile arthritis (1); Oligoarthritis (13); Wrist arthritis (1)

Genes with this phenotype in their diseases (173):
- IRF5: Systemic lupus erythematosus (ORPHA:536, frequent); Diffuse cutaneous systemic sclerosis (ORPHA:220393, frequent)
- IGLL1: Autosomal non-syndromic agammaglobulinemia (ORPHA:33110, frequent)
- CD79A: Autosomal non-syndromic agammaglobulinemia (ORPHA:33110, frequent)
- LRRC8A: Autosomal non-syndromic agammaglobulinemia (ORPHA:33110, frequent)
- GJB2: KID syndrome (ORPHA:477, occasional)
- FAS: Autoimmune lymphoproliferative syndrome (ORPHA:3261, very rare); Behçet disease (ORPHA:117, very frequent)
- LACC1: Systemic-onset juvenile idiopathic arthritis (ORPHA:85414, very frequent)
- IL36RN: Generalized pustular psoriasis (ORPHA:247353, frequent)
- EPCAM: congenital diarrhea 5 with tufting enteropathy (OMIM:613217, occasional); Congenital tufting enteropathy (ORPHA:92050, occasional)
- RNASEH2A: Aicardi-Goutières syndrome (ORPHA:51, occasional)
- LRBA: combined immunodeficiency due to LRBA deficiency (OMIM:614700, 2/14)
- MEFV: autosomal recessive familial Mediterranean fever (OMIM:249100, 218/561); Familial Mediterranean fever (ORPHA:342, frequent); Behçet disease (ORPHA:117, very frequent)
- IGKC: Recurrent infections associated with rare immunoglobulin isotypes deficiency (ORPHA:183675, occasional)
- CAV1: Diffuse cutaneous systemic sclerosis (ORPHA:220393, frequent)
- IL12B: Takayasu arteritis (ORPHA:3287, frequent)
- HIRA: 22q11.2 deletion syndrome (ORPHA:567, occasional)
- PSMB4: proteasome-associated autoinflammatory syndrome 3 (OMIM:617591)
- MYH14: MYH14-related peripheral neuropathy-myopathy-hoarseness-hearing loss syndrome (ORPHA:397744, very rare)
- BTK: X-linked agammaglobulinemia (ORPHA:47, frequent)
- HLA-DPB1: Granulomatosis with polyangiitis (ORPHA:900, frequent)
- PRKCD: autoimmune lymphoproliferative syndrome, type III caused by mutation in PRKCD (OMIM:615559, 1/3)
- ARVCF: 22q11.2 deletion syndrome (ORPHA:567, occasional)
- C4A (complement C4A (Chido/Rodgers blood group)): Systemic lupus erythematosus (ORPHA:536, frequent); Behçet disease (ORPHA:117, very frequent)
- KRT5: Dowling-Degos disease (ORPHA:79145, very rare)
- COMT: 22q11.2 deletion syndrome (ORPHA:567, occasional)
- EXT2: Multiple osteochondromas (ORPHA:321, occasional)
- TRAF3: immunodeficiency 132B (OMIM:621096, 1/1)
- IRF4: immunodeficiency 131 (OMIM:621097, 1/2); Whipple disease (ORPHA:3452, very frequent)
- HGD: alkaptonuria (OMIM:203500); Alkaptonuria (ORPHA:56, very frequent)
- RREB1 (ras responsive element binding protein 1): 22q11.2 deletion syndrome (ORPHA:567, occasional)
- HLA-B: Giant cell arteritis (ORPHA:397, frequent); Reactive arthritis (ORPHA:29207, very frequent); Takayasu arteritis (ORPHA:3287, frequent); 1 more
- C1QB: C1q Deficiency 2 (OMIM:620321, 1/3)
- IFIH1: Aicardi-Goutieres syndrome 7 (OMIM:615846, 1/5); Aicardi-Goutières syndrome (ORPHA:51, occasional)
- KNSTRN: Combined immunodeficiency with facio-oculo-skeletal anomalies (ORPHA:221139, frequent); Roifman-Chitayat Syndrome (OMIM:613328)
- PRG4: camptodactyly-arthropathy-coxa vara-pericarditis syndrome (OMIM:208250)
- SPP1: Pediatric systemic lupus erythematosus (ORPHA:93552, occasional); Systemic lupus erythematosus (ORPHA:536, frequent)
- MIF: Systemic-onset juvenile idiopathic arthritis (ORPHA:85414, very frequent)
- BANK1: Systemic lupus erythematosus (ORPHA:536, frequent)
- ANKH: Familial calcium pyrophosphate deposition (ORPHA:1416, very frequent)
- FASLG: Autoimmune lymphoproliferative syndrome (ORPHA:3261, very rare)
- PIK3R1 (phosphoinositide-3-kinase regulatory subunit 1): Autosomal non-syndromic agammaglobulinemia (ORPHA:33110, frequent)
- PRTN3: Granulomatosis with polyangiitis (ORPHA:900, frequent)
- POFUT1: Dowling-Degos disease (ORPHA:79145, very rare)
- TBX1 (T-box transcription factor 1): 22q11.2 deletion syndrome (ORPHA:567, occasional)
- UBA1: VEXAS syndrome (OMIM:301054)
- IGHG2: Recurrent infections associated with rare immunoglobulin isotypes deficiency (ORPHA:183675, occasional)
- UFD1: 22q11.2 deletion syndrome (ORPHA:567, occasional)
- FCGR3B: Systemic lupus erythematosus (ORPHA:536, frequent)
- ERAP1: Behçet disease (ORPHA:117, very frequent)
- MLX: Takayasu arteritis (ORPHA:3287, frequent)
- NOD2: Blau syndrome (OMIM:186580, 61/66); YAO SYNDROME (OMIM:617321, 41/52); Blau syndrome (ORPHA:90340, frequent)
- TNFSF4: Systemic lupus erythematosus (ORPHA:536, frequent)
- FCGR2A: systemic lupus erythematosus (OMIM:152700)
- IL23R (interleukin 23 receptor): Behçet disease (ORPHA:117, very frequent)
- BLNK: Autosomal non-syndromic agammaglobulinemia (ORPHA:33110, frequent)
- AP1S3 (adaptor related protein complex 1 subunit sigma 3): Generalized pustular psoriasis (ORPHA:247353, frequent)
- PIK3CD (phosphatidylinositol-4,5-bisphosphate 3-kinase catalytic subunit delta): Combined immunodeficiency with facio-oculo-skeletal anomalies (ORPHA:221139, frequent); Roifman-Chitayat Syndrome (OMIM:613328); Autosomal non-syndromic agammaglobulinemia (ORPHA:33110, frequent)
- SYK: immunodeficiency 82 with systemic inflammation (OMIM:619381, 1/6)
- FCGR2B: Systemic lupus erythematosus (ORPHA:536, frequent); systemic lupus erythematosus (OMIM:152700)
- GJB6: KID syndrome (ORPHA:477, occasional)
- CD4: Whipple disease (ORPHA:3452, very frequent)
- COL2A1: Stickler syndrome type 1 (OMIM:108300, 15/25)
- RAG1: severe combined immunodeficiency, autosomal recessive, T cell-negative, B cell-negative, NK cell-positive (OMIM:601457)
- ELF4: autoinflammatory syndrome, familial, X-linked, Behcet-like 2 (OMIM:301074, 1/1)
- CR2: Systemic lupus erythematosus (ORPHA:536, frequent)
- GLA: Fabry disease (ORPHA:324, very frequent)
- ADA2: deficiency of adenosine deaminase 2 (OMIM:615688)
- FOXP3: immune dysregulation-polyendocrinopathy-enteropathy-X-linked syndrome (OMIM:304790, 8/88)
- ITGAM: Systemic lupus erythematosus (ORPHA:536, frequent)
- CLCN7: Albers-Schönberg osteopetrosis (ORPHA:53, very frequent)
- PLD4: Systemic Lupus Erythematosus 18 (OMIM:621369, 1/1)
- HPGD: Cranio-osteoarthropathy (ORPHA:1525, frequent); Pachydermoperiostosis (ORPHA:2796, frequent); hypertrophic osteoarthropathy, primary, autosomal recessive, 1 (OMIM:259100)
- PRPS1: Severe phosphoribosylpyrophosphate synthetase superactivity (ORPHA:411543, frequent); Mild phosphoribosylpyrophosphate synthetase superactivity (ORPHA:411536, frequent)
- FGFR3: Lacrimoauriculodentodigital syndrome (ORPHA:2363, very rare)
- TNFRSF1A: Tumor necrosis factor receptor 1 associated periodic syndrome (ORPHA:32960, frequent)
- ETS1: Systemic lupus erythematosus (ORPHA:536, frequent)
- PSTPIP1: pyogenic arthritis-pyoderma gangrenosum-acne syndrome (OMIM:604416, 1/1); PAPA syndrome (ORPHA:69126, very frequent)
- IGHM: Autosomal non-syndromic agammaglobulinemia (ORPHA:33110, frequent)
- COPA: autoimmune interstitial lung disease-arthritis syndrome (OMIM:616414, 20/21)
- CCN2: Diffuse cutaneous systemic sclerosis (ORPHA:220393, frequent)
- LMX1B: Nail-patella syndrome (ORPHA:2614, frequent)
- HNF1B: HNF1B-related autosomal dominant tubulointerstitial kidney disease (ORPHA:93111, occasional)
- LBR: Reynolds syndrome (ORPHA:779, frequent)
- NLRP3: autosomal dominant nonsyndromic deafness 34 (OMIM:617772); Muckle-Wells syndrome (ORPHA:575, very frequent); Familial cold urticaria (ORPHA:47045, very frequent); 2 more
- CASP10: Autoimmune lymphoproliferative syndrome (ORPHA:3261, very rare)
- HLA-DRB1: Giant cell arteritis (ORPHA:397, frequent); Systemic-onset juvenile idiopathic arthritis (ORPHA:85414, very frequent); Systemic lupus erythematosus (ORPHA:536, frequent); 3 more
- PTPN2: Oligoarticular juvenile idiopathic arthritis (ORPHA:85410, very frequent); Rheumatoid factor-negative polyarticular juvenile idiopathic arthritis (ORPHA:85408, frequent)
- PXK: Systemic lupus erythematosus (ORPHA:536, frequent)
- KLRC4: Behçet disease (ORPHA:117, very frequent)
- MECP2: Systemic lupus erythematosus (ORPHA:536, frequent)
- HJV: hemochromatosis type 2A (OMIM:602390)
- SPI1: Autosomal non-syndromic agammaglobulinemia (ORPHA:33110, frequent)
- XIAP (X-linked inhibitor of apoptosis): X-linked lymphoproliferative disease due to XIAP deficiency (ORPHA:538934, occasional)
- HLA-C: psoriasis 1 (OMIM:177900)
- IRAK1: Pediatric systemic lupus erythematosus (ORPHA:93552, occasional); Systemic lupus erythematosus (ORPHA:536, frequent)
- IL10: Systemic lupus erythematosus (ORPHA:536, frequent); Behçet disease (ORPHA:117, very frequent)
- PHEX: X-linked hypophosphatemia (ORPHA:89936, occasional)
- IL2RA: Oligoarticular juvenile idiopathic arthritis (ORPHA:85410, very frequent); Rheumatoid factor-negative polyarticular juvenile idiopathic arthritis (ORPHA:85408, frequent)
- CTLA4: Systemic lupus erythematosus (ORPHA:536, frequent); autoimmune lymphoproliferative syndrome due to CTLA4 haploinsufficiency (OMIM:616100, 2/14); Granulomatosis with polyangiitis (ORPHA:900, frequent)
- SAT1 (spermidine/spermine N1-acetyltransferase 1): Pediatric systemic lupus erythematosus (ORPHA:93552, occasional)
- WAS: Wiskott-Aldrich syndrome (ORPHA:906, occasional)
- CCR1: Behçet disease (ORPHA:117, very frequent)
- ABCG8: sitosterolemia 1 (OMIM:210250)
- PTPN22: Giant cell arteritis (ORPHA:397, frequent); Oligoarticular juvenile idiopathic arthritis (ORPHA:85410, very frequent); Rheumatoid factor-negative polyarticular juvenile idiopathic arthritis (ORPHA:85408, frequent); 2 more
- STAT4: Oligoarticular juvenile idiopathic arthritis (ORPHA:85410, very frequent); Pediatric systemic lupus erythematosus (ORPHA:93552, occasional); Rheumatoid factor-negative polyarticular juvenile idiopathic arthritis (ORPHA:85408, frequent); 2 more
- TNIP1: Systemic lupus erythematosus (ORPHA:536, frequent)
- HLA-DPA1: Granulomatosis with polyangiitis (ORPHA:900, frequent)
- ACP5: Spondyloenchondrodysplasia (ORPHA:1855, occasional)
- POGLUT1: Dowling-Degos disease (ORPHA:79145, very rare)
- HOXD10: congenital vertical talus (OMIM:192950)
- ABCG2: gout (OMIM:138900)
- JAZF1: Systemic lupus erythematosus (ORPHA:536, frequent)
- LSM11: Aicardi-Goutières syndrome (ORPHA:51, occasional)
- NLRP12: familial cold autoinflammatory syndrome 2 (OMIM:611762)
- PSENEN: Dowling-Degos disease (ORPHA:79145, very rare)
- ADAR (adenosine deaminase RNA specific): Aicardi-Goutières syndrome (ORPHA:51, occasional)
- IGHG1: Systemic lupus erythematosus (ORPHA:536, frequent)
- BMP6: Symptomatic form of HFE-related hemochromatosis (ORPHA:465508, occasional)
- BTNL2: Sarcoidosis (ORPHA:797, occasional)
- SLCO2A1: Pachydermoperiostosis (ORPHA:2796, frequent)
- EXT1 (exostosin glycosyltransferase 1): Multiple osteochondromas (ORPHA:321, occasional)
- MMP14: Multicentric osteolysis-nodulosis-arthropathy spectrum (ORPHA:371428, very frequent)
- P4HA2: Giant cell arteritis (ORPHA:397, frequent)
- C4B: Systemic lupus erythematosus (ORPHA:536, frequent)
- SAMHD1: Aicardi-Goutières syndrome (ORPHA:51, occasional)
- MVK: hyperimmunoglobulinemia D with periodic fever (OMIM:260920, 40/60); Hyperimmunoglobulinemia D with periodic fever (ORPHA:343, frequent)
- THSD4: aortic aneurysm, familial thoracic 12 (OMIM:619825, 2/8)
- CD247: Oligoarticular juvenile idiopathic arthritis (ORPHA:85410, very frequent); Rheumatoid factor-negative polyarticular juvenile idiopathic arthritis (ORPHA:85408, frequent)
- KIAA0319L: Systemic lupus erythematosus (ORPHA:536, frequent)
- TLR4: Behçet disease (ORPHA:117, very frequent)
- IFNGR1: Behçet disease (ORPHA:117, very frequent)
- TF: Congenital atransferrinemia (ORPHA:1195, occasional)
- SEC24C: 22q11.2 deletion syndrome (ORPHA:567, occasional)
- LYN: autoinflammatory disease, systemic, with vasculitis (OMIM:620376, 1/1)
- IKZF2: immunodysregulation with variable immunodeficiency and autoimmunity (OMIM:621233, 2/2)
- JMJD1C (jumonji domain containing 1C): 22q11.2 deletion syndrome (ORPHA:567, occasional)
- MMP2: Multicentric osteolysis-nodulosis-arthropathy spectrum (ORPHA:371428, very frequent)
- OCRL: Oculocerebrorenal syndrome of Lowe (ORPHA:534, frequent)
- RNU7-1: Aicardi-Goutières syndrome (ORPHA:51, occasional)
- UBAC2: Behçet disease (ORPHA:117, very frequent)
- TREX1: Systemic lupus erythematosus (ORPHA:536, frequent); systemic lupus erythematosus (OMIM:152700); Aicardi-Goutières syndrome (ORPHA:51, occasional)
- TFR2: hemochromatosis type 3 (OMIM:604250)
- PDCD1 (programmed cell death 1): autoimmune disease with susceptibility to mycobacterium tuberculosis (OMIM:621004, 1/1); Systemic lupus erythematosus (ORPHA:536, frequent)
- IL6: Systemic-onset juvenile idiopathic arthritis (ORPHA:85414, very frequent)
- IL12A: Behçet disease (ORPHA:117, very frequent)
- AGA: Aspartylglucosaminuria (ORPHA:93, occasional)
- CCR6: Diffuse cutaneous systemic sclerosis (ORPHA:220393, frequent)
- DNASE1L3 (deoxyribonuclease 1L3): Hypocomplementemic urticarial vasculitis (ORPHA:36412, frequent)
- RNASEH2B: Aicardi-Goutières syndrome (ORPHA:51, occasional)
- CD79B: Autosomal non-syndromic agammaglobulinemia (ORPHA:33110, frequent)
- FGF10: Lacrimoauriculodentodigital syndrome (ORPHA:2363, very rare)
- C2orf69: combined oxidative phosphorylation deficiency 53 (OMIM:619423, 3/9)
- DNASE1: Systemic lupus erythematosus (ORPHA:536, frequent); systemic lupus erythematosus (OMIM:152700)
- TCF3: Autosomal non-syndromic agammaglobulinemia (ORPHA:33110, frequent)
- IL2RB: Oligoarticular juvenile idiopathic arthritis (ORPHA:85410, very frequent); Rheumatoid factor-negative polyarticular juvenile idiopathic arthritis (ORPHA:85408, frequent)
- BLK: Systemic lupus erythematosus (ORPHA:536, frequent)
- HFE: Symptomatic form of HFE-related hemochromatosis (ORPHA:465508, occasional)
- TNFAIP3: Systemic lupus erythematosus (ORPHA:536, frequent)
- IL12A-AS1: Behçet disease (ORPHA:117, very frequent)
- VPS13A: Choreoacanthocytosis (ORPHA:2388, occasional)
- UBE2L3: Systemic lupus erythematosus (ORPHA:536, frequent)
- GP1BB: 22q11.2 deletion syndrome (ORPHA:567, occasional)
- ATP7B: Wilson disease (ORPHA:905, very frequent)
- FGFR2: Lacrimoauriculodentodigital syndrome (ORPHA:2363, very rare)
- SHARPIN: autoinflammation with episodic fever and immune dysregulation (OMIM:620795, 1/2)
- TLR7: Systemic lupus erythematosus (ORPHA:536, frequent)
- RNASEH2C: Aicardi-Goutières syndrome (ORPHA:51, occasional)
- RAG2: severe combined immunodeficiency, autosomal recessive, T cell-negative, B cell-negative, NK cell-positive (OMIM:601457)
- TNFRSF11B: Familial calcium pyrophosphate deposition (ORPHA:1416, very frequent)
- ASAH1: Farber disease (ORPHA:333, very frequent); Farber lipogranulomatosis (OMIM:228000)
- RNF168: RIDDLE syndrome (ORPHA:420741, occasional)
- ANKRD55: Oligoarticular juvenile idiopathic arthritis (ORPHA:85410, very frequent); Rheumatoid factor-negative polyarticular juvenile idiopathic arthritis (ORPHA:85408, frequent)
- TBK1 (TANK binding kinase 1): autoinflammation with arthritis and vasculitis (OMIM:620880, 3/3)

Further genes annotated to more specific terms (87):
ABCG5, ACAN, ADRA2A, AEBP1, AIP, ANK1, APOA4, APOE, ASPN, CANT1, CCN6, CD244, CFI, CIITA, CLCNKB, COL11A1, COL11A2, COL1A1, COL5A1, COL5A2, COL9A1, COL9A2, COL9A3, COMP, DCLRE1C,
DDRGK1, DNAJB11, EMILIN1, EPB42, F8, F9, FBN1, FRZB, G6PC1, GBA1, GCH1, GDF5, GHR, GNAS, GPR101, HPRT1, IMPDH2, IRAK4, KIF22, LMNA, LRP6, LRRC7, MAN2B2, MATN3, MIR140,
MMP13, MTHFD1, MUC1, MYD88, NFKBIL1, NGF, NR4A2, NTRK1, PFKM, PFN1, PTPN6, RFX5, SCARB2, SEC61A1, SLC12A3, SLC17A3, SLC22A4, SLC26A2, SLC37A4, SLC40A1, SLC4A1, SMAD2, SMAD3, SOX17, SPTA1,
SPTB, STAT5B, STT3A, TGFB3, TOM1, TRAPPC2, TRPS1, TRPV4, UFSP2, UMOD, ZMPSTE24, ZNF687
